# Eye-conjunctival epithelial cell

Organism: Homo sapiens
Source: Harmonizome dataset Tabula Sapiens Gene-Cell Associations
Set type: cell type
Association: gene-cell type associations by differential expression of gene across cell types
Measurement: gene expression by RNA-seq

conjunctival epithelial cell from eye associated with CL_1000432 (Tabula Sapiens)

Genes (100):
PHLDA2, CD55, DUSP7, AQP3, ENTPD7, TXNRD1, LRIF1, DUSP5, C2CD4A, LRRC4, AMOTL1, EID3, LUZP1, TSC22D2, PHLDA1, SERPINB2, NTN1, BAALC, PMAIP1, FAM110C, ZSWIM6, PRRG4, INPP1, ITGA2, LAMC2,
CPA4, HBEGF, GJB4, WDPCP, PRNP, S100A4, CLDN16, PLAU, CLCF1, BCL10, SERPINB8, UBE2H, CCNA1, KLHL21, BAG1, CAPN14, YOD1, FGFBP1, S100A11, SYT8, RCOR1, TICAM1, LMO7, LYPD2, CSRP2,
SLC51A, KLF5, HS3ST1, TOP1, ANXA1, DHRS9, FOXQ1, KCNK1, TRIML2, SOX15, DNAJB6, TLE4, B3GNT5, FOSL1, IRF6, EZR, TPPP, TUBB2A, ADRB2, TGFA, ETV3, CHMP1B, TP53BP2, RAP2B, ETS2,
DKK4, AQP5, TIAM1, UBXN8, SACK1A, ITGA3, ZNF600, BAZ1A, SOWAHC, MSLN, CLDN1, TGIF1, EPPK1, CEACAM1, GJB3, F11R, STK38L, BZW1, EPHA2, NRARP, DUSP10, MMP10, VPS37B, LRRC8A, ZNF57
